microRNA set: NAADP-sensitive calcium-release channel activity (GO:0072345)
Species: Homo sapiens
Database: miEAA, GO Annotations indirect mature

microRNAs (96):
hsa-miR-6890-3p, hsa-miR-26a-2-3p, hsa-miR-6741-3p, hsa-miR-335-5p, hsa-miR-6756-5p, hsa-miR-92a-3p, hsa-miR-601, hsa-miR-6086, hsa-miR-4284, hsa-miR-149-3p, hsa-miR-34a-5p, hsa-miR-7106-5p, hsa-miR-8055, hsa-miR-1289, hsa-miR-4325, hsa-miR-199b-3p, hsa-miR-3161, hsa-miR-367-3p, hsa-miR-3198, hsa-miR-6088, hsa-miR-4483, hsa-miR-6514-5p, hsa-miR-3529-3p, hsa-miR-4279, hsa-miR-4708-5p,
hsa-miR-6799-5p, hsa-miR-23b-3p, hsa-miR-4294, hsa-miR-6780a-5p, hsa-miR-4534, hsa-miR-6748-5p, hsa-miR-485-5p, hsa-miR-4309, hsa-miR-8082, hsa-miR-6756-3p, hsa-miR-25-3p, hsa-miR-6731-3p, hsa-miR-3692-3p, hsa-miR-6785-5p, hsa-miR-4504, hsa-miR-4668-3p, hsa-miR-199a-3p, hsa-miR-6884-5p, hsa-miR-605-5p, hsa-miR-4728-5p, hsa-miR-365b-3p, hsa-miR-3689c, hsa-miR-4745-5p, hsa-miR-2276-3p, hsa-miR-549a-3p,
hsa-miR-1247-3p, hsa-miR-3689a-5p, hsa-miR-1273h-5p, hsa-miR-92b-3p, hsa-miR-363-3p, hsa-miR-129-5p, hsa-miR-603, hsa-miR-3163, hsa-miR-1304-3p, hsa-miR-30b-3p, hsa-miR-1293, hsa-miR-34c-5p, hsa-miR-4770, hsa-miR-26a-1-3p, hsa-miR-6745, hsa-miR-4638-5p, hsa-miR-3689b-5p, hsa-miR-124-3p, hsa-miR-4641, hsa-miR-365a-3p, hsa-miR-3689e, hsa-miR-4481, hsa-miR-6883-5p, hsa-miR-449b-5p, hsa-miR-7703,
hsa-miR-3689b-3p, hsa-miR-6127, hsa-miR-6871-5p, hsa-miR-548au-3p, hsa-miR-6766-5p, hsa-miR-3689a-3p, hsa-miR-32-5p, hsa-miR-8070, hsa-miR-3129-5p, hsa-miR-1976, hsa-miR-363-5p, hsa-miR-3127-3p, hsa-miR-6779-5p, hsa-miR-377-5p, hsa-miR-1307-3p, hsa-miR-3689f, hsa-miR-449a, hsa-miR-122-3p, hsa-miR-548c-3p, hsa-miR-143-3p, hsa-miR-4668-5p
